# PMC5725130 F3

Organism: Homo sapiens
Source: Enrichr library PFOCR Pathways 2023
Set type: genes read from a pathway figure of a published paper
Resource: https://pfocr.wikipathways.org/

Genes (16):
- C3 (complement C3)
- BCR (BCR activator of RhoGEF and GTPase)
- TOLLIP (toll interacting protein)
- CD14 (CD14 molecule)
- APC (APC regulator of Wnt signaling pathway)
- CD40 (CD40 molecule)
- IL6 (interleukin 6)
- TAB2 (TGF-beta activated kinase 1 (MAP3K7) binding protein 2)
- TLR9 (toll like receptor 9)
- KEL (Kell metallo-endopeptidase (Kell blood group))
- FADD (Fas associated via death domain)
- TIRAP (TIR domain containing adaptor protein)
- CS (citrate synthase)
- LBP (lipopolysaccharide binding protein)
- TRAF6 (TNF receptor associated factor 6)
- CTSK (cathepsin K)

Study: PMC5725130
